Organism: Mus musculus
Source: Mouse Genome Informatics, Mammalian Phenotype annotations of single-gene genotypes

Genes whose perturbation gives this phenotype (7):
- Nfix (nuclear factor I/X): Nfix<tm1Aes>/Nfix<tm1Aes> PMID:17353270
- Tyro3 (TYRO3 protein tyrosine kinase 3): sky/sky
- Ky (kyphoscoliosis peptidase): Ky<ky>/Ky<ky> PMID:6527158
- Acan (aggrecan): Acan<cmd>/Acan<+> PMID:9192671
- Norad (non-coding RNA activated by DNA damage): Norad<em1Cyang>/Norad<em1Cyang> PMID:35304463
- Trp63 (transformation related protein 63): Trp63<tm1Fmc>/Trp63<+> PMID:15837625
- Mecom (MDS1 and EVI1 complex locus): Mecom<tm1Aspe>/Mecom<tm1Aspe> PMID:24316420

Phenotype: intervertebral disk degeneration
retrogressive pathological change of the cartilaginous and gelatinous structure found between vertebrae
Identifier: MP:0004684
Synonyms: intervertebral disc degeneration; spondylosis
Parent terms: is a abnormal intervertebral disk morphology
